# NRF1 (mouse)

Organism: Mus musculus
Source: Enrichr library TRANSFAC and JASPAR PWMs
Set type: genes with a predicted binding motif of a transcription factor near the promoter
Resource: http://jaspar.genereg.net/html/DOWNLOAD/

Genes (1675):
Plekhj1, Cimip2a, Orc1, Zfp809, Scrn3, Hmox2, Dnaja3, Gpc2, Enox1, Cyb5r2, Fxr2, Haus3, Elp2, Atad2b, Trim75, Med6, Sh3gl1, Cacul1, Rilpl2, Nrf1, Zfp575, Lrrc51, Cltb, Rap2a, Mettl28,
Eapp, Eif2s2, Tmc5, Abcd3, Mapk10, Lipt2, Arhgef37, Tecpr1, Tex2, St8sia1, Lypd4, Mdm2, Fblim1, Sdhaf4, Yipf3, Tssk3, Ipmk, Ddx39b, Bub1, Abl1, Egln1, Rpl8, Mb, Med18, Rnf170,
Snap23, Cgas, Plekhg1, Pcmtd1, Map3k2, Cd37, Sltm, Mix23, Immt, Nfatc2, Hnrnpr, Ddx51, Inpp5b, Apom, Slc5a3, Snx14, Rab33b, Dld, Piwil4, Tmem106b, Sit1, Spo11, Aurka, Tmem143, Pou2af1,
Lrba, Spire1, Brap, Fam13b, Zfp91, Ccdc170, Ropn1l, U2af2, Eno1, Mink1, Borcs8, Srp54c, Aldh16a1, Tcaim, Lonp1, Tle5, Znfx1, Icosl, Ipo11, Ankrd44, Ikzf3, Aspa, Tbc1d7, Zfp329, Cmss1,
Rab28, Patz1, Tstd2, Piga, Hpdl, Ier3ip1, Timp4, Tns1, Crx, Apoc3, Gemin6, Trim43b, Tmem161a, Procr, Jam3, Ube2s, Tnnc2, Pmpcb, Cct2, Ppme1, Mrpl44, Akap1, Tmem108, Shc1, Dync1i2,
Yeats2, Appl1, Ckb, Pde7b, Prrg2, Pfn3, Fahd2a, Pcyt2, Mrpl48, Nup85, Tmem223, Mettl14, Vmn1r192, Dhrs7, Syf2, Tlcd5, Ell2, Suv39h1, Cd248, Dohh, Cfl2, Abhd18, Edc3, Fance, Ptgr2,
Hilpda, Epn1, Nup133, Taf4b, Atp13a1, Lrrc43, Sfr1, Luc7l2, Slx4ip, Lzic, Vps35, Eef2kmt, Itpa, Acot13, Mrpl45, Tra2a, Zdhhc17, Bid, Hsdl2, Ift56, Get1, Ubl7, Mat2b, Rpp40, Dhdh,
Ugt8a, Pdcd2l, Wasl, Mysm1, Sgk3, Rrp15, Myb, Il4i1b, Gata1, Bltp2, Syap1, Unc93b1, Nup62cl, Apba3, Tdg, Zfp384, Lig4, Tut7, Rps28, Ppm1d, Ptprz1, Pfn4, Tmc4, Pcmtd2, Creld2,
Macroh2a2, Il18, Fbxw2, Tfdp2, Tex14, Hnrnph1, Cox6b1, Grip1, Nlrp12, Slc22a29, Eif3k, Iars2, Man1b1, Cisd1, Acsl4, Gm57858, Dynlt1f, Ube2m, Rfxank, Dhx34, Fbxo33, Dynlrb1, Zfp12, Mgme1, Krt26,
Slc28a1, Pole, Mrps6, Rnf40, Hdhd2, Plod3, Gimap9, Zscan21, Snrnp35, Gmps, Prss28, Mpp3, Cep192, Sdsl, Gtpbp4, Idnk, Zfp605, Il17re, Rps2, Slc67a2, Tomm22, Dcaf7, Zcwpw1, L3mbtl2, Srsf4,
Srd5a1, Mindy1, Map2k7, Gabrb1, Pcgf1, Phospho2, Vapa, Snap29, Rab35, Rps21, Tmem63c, Mesp2, Setd6, Tcta, Ctnna2, Phyhipl, Rnf103, Asb8, Tas1r1, Cfap141, Apbb3, Tdp2, Cdk10, Rps25, Grin1,
Ccdc92b, Alkbh4, BC005561, Ccdc63, Trabd2b, Neurod2, Cds2, Slc39a5, Ap3d1, Calml4, Ttc3, Prpf39, Hspa8, Smarca4, Pabpc4, Phf10, Cabp1, Park7, Bckdha, Hdhd5, Cep19, Tagln2, Tmub2, Pknox1, Efhc1,
Ccp110, Vit, Ccdc77, Acd, Slc72a1, Gtf2a1, AU015228, Copg1, Ergic3, Ccdc180, Hint1, Rfc2, Dipk2a, Afg3l1, Dedd2, Ddx47, Leng8, Stag1, Pou2f1, Slc38a12, Sat2, Ankrd52, Emc8, Ado, Rbm48,
Magoh, Alg6, Ifitm3, Mtf2, Srp54b, Kctd7, Crls1, Mkks, Crnkl1, Nmnat2, Gtf3c4, 4930550C14Rik, Ice2, Wrnip1, Cgref1, Ctu1, Gcn1, Ppp3cc, Rps6ka5, Gk2, Nup62, Fastkd3, Srebf2, Pfdn1, Cpxcr1,
H2-M5, Celf5, Prmt2, Abca3, Mbip, Edem3, Fbxw8, Zscan22, Leap2, Coro1b, Mtg2, Hdac1, Kif2c, Nmur1, Atg5, Zfp959, Nsun2, Ift52, Syvn1, Psmc3, Lamtor1, Zfp260, Trip13, Stip1, Mrpl10,
Gmcl1, Mast1, Pramel13, Sf3b6, Tcfl5, Timm44, Coq5, Yeats4, Six3, Six5, Srsf9, Kdm5c, Zfyve27, Rps9, Nckipsd, Upf1, Arrdc3, Oser1, Rdm1, Snrnp25, Cldn6, Rpl4, Hpgd, Rbm42, Setd4,
Cpsf1, Mprip, Rpl7l1, Cox6c, Zfp780b, Ndufaf6, Nfrkb, Pxt1, Thoc3, Ccdc14, Mtpn, Fkbp1a, Snu13, Coq6, Nf2, Proser2, Ppdpf, Cfap119, Pttg1ip, Or6x1, Rps14, AI597468, Phex, Riox2, Wdr5b,
Capn7, Ttll1, Clcn2, Dvl1, D1Pas1, Tmem145, Pask, Phospho1, Fbxw5, Sec13, Mthfs, Ndfip1, Zan, Zfp119a, Tsc22d4, Mrpl32, Trerf1, Cpsf3, Cox5b, Cdc42bpb, Ltf, Chtf8, Pcdhga1, Gnptab, Coa6,
Fam120c, Mrpl54, Arl5b, Casp2, Vps54, Emc6, Tnks2, Vars1, Slc39a2, Ube3d, Cpsf2, Hook3, Fstl5, Rab5c, Znhit6, Ptpn23, Cant1, Rtn3, Rfxap, Ext2, Ttll4, Slc44a5, Slc9d1, Gmeb1, Arvcf,
Coro1c, Ss18, Tmed4, Uggt2, Pim3, Rpp14, Gclc, Nolc1, Neu1, Ell3, Tprn, Tuba1b, Mef2a, Spart, Bclaf3, Pspc1, Ralbp1, Ccdc8, Ube2a, Steep1, Adck5, Camkk2, 3110009E18Rik, Eif1ad3, Zfp97,
Rars1, Oip5, Eif4enif1, Cnpy2, Prpf40b, Eif3f, Catspere2, Cnot4, Kif18b, Gtf2h4, Gmnn, Mib1, Supt6, Snrpb2, Cirsr, Rps19, Ube2k, Phf1, Gnb1, Capza2, Slc25a46, Cpeb2, H1f7, Bag1, Zfp248,
Rab9b, Dnajc5g, Itgal, Ranbp3, 1700003F12Rik, Prkrip1, Prxl2b, Polr3k, Bace1, Syngr4, Fbxw9, Ca11, Asl, Ifrd2, Poln, Rlig1, Arhgap40, Acin1, Ttc9, Tef, Pnpt1, Zfp820, Btrc, Stim1, Plin5,
Cep295, Rptn, Spry4, Cyp2a12, Tmem106c, Cenps, Xlr3b, Cstf1, Alg1, Glb1, Mims2, Ccl2, BC055324, Nkx3-1, Tnip1, Morc4, Pdxdc1, Rpl5, Lat2, Phaf1, Mettl26, Enpp6, Dmxl2, Eif2s3x, Nhej1,
9430038I01Rik, Caap1, Tmem97, Tm2d3, Barx2, Nccrp1, Haus6, Mrpl55, Fanci, Cenpn, Ssr4, Cln8, Mphosph6, Tbc1d15, Kdm3a, Psma4, Rpl38, Cmtr2, Dcaf11, Utp11, Ttc14, Mcfd2, Atpaf1, 5530400C23Rik, Eif4h,
Hint3, Mcmdc2, Mastl, Ms4a13, Rps16, Jmjd4, Imp4, Qsox2, Marveld3, Rps3, Polr3a, Prr13, Ntan1, Nsun6, Psmc4, Ilkap, Csrnp1, Scpep1, Pigx, Selenot, Oxa1l, Slc41a2, Tfip11, Tm4sf5, Tmem116,
Morn4, Nfat5, Zpbp2, Crtap, Gucy2e, H2-M10.2, Tmem43, Trub2, Zfp696, Txnl4a, Foxo4, Tbc1d12, Ccdc171, Chchd1, Atf2, Mesd, Mvp, Erp29, Zfp119b, Taok3, C2cd4b, Rab10, Ptp4a3, Dclk2, Rps15,
Phactr3, Mrpl17, Ccr4, Kdm4c, Mill2, Mthfsl, Oasl1, Ppard, Atp5if1, Spata22, Ybey, Tead2, Rims3, Map4, Arpc5l, Cdc20, Bnipl, Ifnar1, Trim23, Ptafr, Rap1b, Tomm5, Pepf, Tcp1, Mtfr1,
Nrl, Washc3, Dynlt1b, Tab1, BC032203, Cops7b, Papola, Lrwd1, Ift172, Apobec2, Pik3ca, Ceacam19, Cep85, Dtx2, Zkscan16, Timm21, Pkn3, Slc35a4, Tbc1d9, Dnaaf1, Cwh43, Ints2, Rpl35, Crkl, Szrd1,
Rabep2, Mga, Zfp960, Sdcbp2, Pja1, Vcf2, Tmem170b, Prr29, Gabbr1, Smg6, Sytl1, Wdr90, Zfp2, Nr5a2, Arhgap35, Six4, Ccdc107, Kdm8, Pagr1a, Arid1b, Wbp2nl, Tspo, Atxn7l3b, Prc1, Wdfy2,
Ubxn7, Cnnm2, Srxn1, Lpar5, Afap1l2, Impa2, Ccar2, Kansl3, Mcpt8, Nelfcd, Rpf1, Ube2v1, Haghl, S1pr2, Bcar3, Mea1, 2310033P09Rik, Srsf2, Wdr13, Tarbp1, Gm4922, Oasl2, Rps17, Rilpl1, Gpbp1l1,
Dusp22, Mrgprb2, Pum2, Mlx, BC023829, Tesk2, Mansc1, Srsf5, Smim48, Slc3a2, Zc3h18, Pcid2, Srebf1, Add1, Vrk1, Ep400, Atp6v1g1, Sox5, Txndc8, Vkorc1, Lst1, Armc9, Dhrsx, Uqcrc1, Cox7c, Egln2,
Trappc4, Slc25a41, Zfp598, Gtf3c3, Gemin5, Gdpd5, Dhrs11, Chrna3, Saxo5, Rps8, Pcnx4, Rhobtb2, Zfp106, Rbx1, AU041133, Uimc1, Slc37a1, Zfp773, Trim66, Pet117, Nat9, Laptm4b, Fam217b, Zcchc9, Tbrg4,
Them7, Cd274, Jade3, Ube2r2, Gcsh, Ccnc, Msh3, Chchd4, Scd3, Pigm, Aqp3, Toe1, Pstk, Gpr6, Spata31g1, Cbs, Nub1, Polrmt, Cnot6l, Senp3, Zfp266, Prkn, Ypel4, Dynlrb2, P4ha1,
Commd6, Mex3d, Tmem238, Pgrmc2, Gemin7, Ghdc, Arl13a, Pkd2l2, Ucma, Drc11l, Slc35b3, Ncaph, Pola1, Nudt13, Serbp1, Pdzrn4, Pofut2, Tnfrsf12a, Ssbp4, Rapgef6, Zfp865, Mapk8ip1, Ncbp1, Ankle1, Rnf8,
Ptges2, Ifnar2, Pcnt, Herc4, Adsl, Kdm1a, Zfp180, Abca6, Mpc1l, Mypop, Txlna, Ppp4r2, D130043K22Rik, Cyth1, Rad21, Ifi30, Adi1, Gtf2ird2, Alcam, Mrap, Ubr4, Gm5617, Tnfaip8, Arpc3, Xrn2,
Ndufa6, Ppp1r7, Rbm12b2, Glrx2, BC060267, Pla2g12a, Avl9, Apc, Tmed3, Zfp787, Ehmt1, Tjp1, Rsph6a, Prss38, Pard6a, Sema7a, Polr2d, Ccdc166, Hcrt, Eef1d, Mbd6, Rxra, Snap47, Rps23-ps1, Ubxn6,
Glg1, Cbx5, Dna2, Wdr93, Zfp719, Ddx23, Col18a1, Ier3, Dctn4, H2-Q9, Lrrc72, Spmap1, Xcr1, Hnf4a, Tob2, Msantd3, Terf2ip, Tor3a, Zfp30, Slc35g1, Usp48, Maneal, Prss32, Spin1, Dnajc8,
Rsu1, Lyrm2, Eif3j1, Keap1, Cox6a1, Cks2, Tchp, Cdc23, Lsm7, Dcun1d2, Mfng, Or2v1, Sord, Tmbim4, Nin, Ucn2, Dlgap4, Cdh13, Ndufa5, Cox5a, Smim7, Gss, Tnfrsf19, Mtcl3, Fam169b,
Sec14l1, Fam131a, Wdr12, Peli1, Rufy4, Abhd13, Depdc5, Dazap1, Rnf20, Tdrd1, Ppig, Ppm1f, Tdrd3, Eloc, Cd81, Ints14, Safb, Cfap47, Eif1ad7, Snrnp200, Saysd1, Sgta, Rprd1a, Zfp280c, Zfp949,
Kif3a, Majin, Cyth2, Osr1, Rmi2, Rex1bd, Mrps30, Dpf1, Csf3, Chmp7, Ccdc127, Frmd4b, Tnxb, Zswim8, Dbi, Anln, Ilf3, Bloc1s3, Pik3r1, Arl16, Bpnt1, Rnf144b, Hinfp, Rnf123, Cilp,
Mppe1, Or51a10, Gm11544, Txnl1, Ints3, Spcs1, Rfwd3, Adam33, Mccc2, Slc13a2, Trappc9, Lrrn4cl, Kat14, Eci1, Bscl2, Zmym6, Trim21, Exosc8, Cep70, Gnb1l, Psmd3, 1600014C10Rik, Mcm9, Ttbk2, Crocc,
Seh1l, Gm9, Dppa4, Upf2, Cox7b, Mr1, Zfand2a, Slc12a9, Pvr, Creb3l4, Zfp879, Sdha, Get3, Cox4i1, Acat2, Exosc2, Fmc1, Ccdc87, Arl2, Serp1, Sat1, Bnip2, Ubn2, Cbl, Srsf1,
H2-Q7, Wdr74, Mrps9, Anapc16, Spice1, Lrrc27, Ttll12, Slc7a6, Ccnt2, Zc3h8, Timm8b, Ttc22, Cars2, Tex46, Btbd9, Sf3a2, Sys1, Fam133b, Dapp1, Hnrnpf, Fam98a, Sec31a, Calr3, Zbtb14, Kcnt1,
Hirip3, Ccdc93, Mepce, Ptpn11, Retreg3, Nhp2, Alg2, Bhmt2, Psd, Shmt2, Ldha, Pip4k2b, Cry2, Ripk3, Irgq, Amer1, Hsf2bp, Dus3l, 4931414P19Rik, Fgf4, Zkscan3, Ctdnep1, Pabpn1, Zfp78, Capza3,
Tor2a, Larp4, Lrriq3, Myo1g, Bbs4, Mtrr, Zxdc, Ctnnb1, Klf17, Pop7, Lca5l, C8g, Polr2h, Fam162b, Tmem69, Golph3l, Spag16, Ccdc183, Gcdh, Ints8, 2810021J22Rik, Clec16a, Arrdc1, Nusap1, Tecrl,
Mgst3, Xrcc2, Taf5, Slc30a9, Khdrbs1, Fbxw7, Gpr85, Smarce1, Vps26b, Lmbr1l, Stk25, Stk10, Cope, Bag6, Syce1, Cacng7, Dnaja1, Samhd1, Rab29, Fcho2, Palb2, Patl1, Hgs, C1d, Bclaf1,
Med26, Zfp300, Tardbp, Gpr35, Tmco2, Tekt4, Yipf2, Ttc34, Sapcd2, Rmnd5b, Arl14epl, Eif3h, Fam227a, Nxt2, Wdr76, Krcc1, Nid1, Cox8a, Rida, Hsd17b6, Nsun4, Gulp1, Ccdc167, Atl3, Tmem220,
Becn1, Ahsa2, Ppp2r2b, Grn, Jakmip3, Rad23b, Pld3, Rbp7, Psmd14, Ccdc106, Anapc13, Mylpf, Flt3l, Tmc2, Carnmt1, Tnfaip1, Ly6g5b, Hs3st2, Mal, Smarca5, Dppa5a, Tulp2, Helb, Nek1, Ndrg1,
Ncor1, B3galnt2, Cherp, Awat1, Tmem50b, Sumf2, Cdc73, Clp1, Ccdc28a, Fam151b, Zfp511, Gtf2i, Krtap6-1, Npm1, Zc3h15, Fam174a, Zbtb20, Rpsa, Slc39a1, Bfar, Cenpo, Sgf29, Asic1, Brd2, Dctn1,
Acad12, Tgtp1, Dynlt1c, Lrrc8d, Sfi1, Atp5pf, Ube2c, Vil1, Dnajc17, Otud3, Bcap29, Arrb2, Gpr180, Rcan3, Tbc1d32, Bckdhb, Eloa, Cox7a2, Sbk1, Dkkl1, Tnni1, Rpl27, Wdr3, Dynll1, Psma5,
Rwdd1, Catsperd, Tubgcp3, BC068281, Kars1, Ubxn11, Fbxo39, Pcbd1, H2-Q6, Dennd5b, Tcf3, Blcap, Armc12, Ezh1, Sftpc, Cox18, Ptprn2, B9d1, Chadl, Casp8ap2, Ttc38, Tpm1, Gtf2h3, Gpr107, Naa16,
Mrto4, Qtrt1, Srp54a, Fkbp1b, Dhx37, Rhbdf2, Psg16, Tmem38a, Fgd2, Slc25a39, Ndufa13, H1f9, Mri1, Ppp1r3c, Stox1, Unc45a, Vps36, Rpl23a, Umod, Ugt3a2, Rbm7, Cryba1, Gpaa1, Clasp1, B230219D22Rik,
Ipo7, Slc25a19, Fbxl15, Nob1, Gnpnat1, Gaa, Tmem278, Tigd5, Ei24, Rps23, Anapc10, Mcph1, AU018091, Paics, Srr, Tmem191, Zgrf1, Fam234b, Rpl30, Akr7a5, Psat1, Atf5, Actr2, Nrcam, Or5b117,
Zfas1, Rrp12, Ercc2, Ganc, Trap1, Mtrf1, Fhod1, Psma2, Mtor, Slx9, Sae1, Ddx28, Mzf1, Bcat2, Mtm1, Chrna10, Tnpo3, Def8, Pacrg, Rps10, 1700013G24Rik, Lcn12, Stk32c, Btf3, Itgb4,
Slc10a3, Ncapd3, Gstm5, 4921524J17Rik, Mmp25, Pnpla3, Nsrp1, Rae1, Fpgt, Zfyve28, Speg, Vdac3, Cerk, Cd52, Ncapg2, Gls2, Trib3, Atoh7, Ndufv2, Atf7ip, Parg, Nagk, Defb30, Itgb1bp1, Ppp4r4,
Eid2, Wdr5, Spata16, Mmp19, Nampt, Gcc1, Dhfr, Ncan, Tbk1, Slc23a1, Tomm20, Tent4a, Dsn1, BC026590, Vps16, Map6d1, Svbp, Agtpbp1, Pdp2, Ireb2, Or2ak6, Nap1l4, Gatd1, Ergic1, Zfp771,
Ccdc78, Atp6v0e2, Uba52, Tbc1d24, Dnajc25, Ndufab1, Tbl3, Cnot8, Gm12250, Gabre, Timm29, Clgn, Pgpep1, Itpr3, Sypl1, Pdik1l, Zc2hc1c, Fancc, Capn12, Mark2, Myh7, Cpt1c, Mei1, Ttf2, Thoc1,
Aars1, Trim63, Smad3, Atp1b4, Mrpl27, Lmln, Nup205, Slc1a1, Zfp664, Rbm17, Lyst, Cops8, Phf21b, Zfp526, Eid1, Sppl2b, Tnni2, Stag3, Ccdc92, Gamt, Nsun7, Rps24, Ddx19b, Rnf149, Atp5f1c,
Hapln4, Scd1, Galnt6, Rgs9bp, Or4n4, Cnp, Zbed4, Ell, Tomt, Tmem82, Dnai1, Trim33, Madd, Cimip6, Stk31, Abcc10, Dhx16, Pars2, Mst1, Serping1, Lss, Telo2, Gtf2f2, Rpusd3, Akt2,
Septin3, Hapln2, Slc35d2, Tubg2, Cby1, Kdm4b, Cd320, Pnldc1, Map4k1, Sirt4, Mapt, Syp, Ctla2b, Psap, Cmtr1, Rpusd1, Taf12, Pi4k2b, Tmed1, Tent2, Ddx10, Stx18, Pyroxd1, Cirbp, Jup,
Isg20l2, Naaa, Rnf151, Slc25a44, Plekhb1, Rsrp1, A4gnt, Rpl21, Cdc34, Bms1, Slc35d1, Chst12, Znrf1, Ndufb4, Fem1c, 1700056E22Rik, Hsdl1, Zfp518b, Pop1, Tefm, Ciz1, Tmpo, Zfp870, Tial1, Itk,
Dhrs9, Lamp2, Ctbp1, Or5p59, Akip1, Rnpc3, Pomp, Lrrc24, Chchd3, Cadps2, Evi5l, Sf3b1, Tubb4b, Gabarapl2, Rpgrip1, Dbr1, Git2, Vapb, Fam219a, Poglut1, Stra6, Sri, Unc5d, Gm12185, Sesn3,
Asb15, Adam19, Elmod2, Or2t45, Drc5, Commd5, BC048403, Dusp10, Dph2, Cul5, Mfsd11, Syngr1, Srrm1, Maz, Fbxo27, Pck2, Hikeshi, Or55b3, Col8a2, Htt, Ddx18, Dennd6a, Ankrd27, Ssh2, Phb1,
Pam16, Irak2, Pfkfb3, Arf1, Agpat5, Fmnl3, Asf1b, Rmdn2, Med21, Slc39a6, Tubg1, Fut2, Pigp, Asic3, Zfp553, Ctbp2, Epb41, Wdr81, AY074887, Gatad2a, Capstert, Paqr4, Kctd14, Pomt1, Mtch2,
Wdr20, Pds5b, Tle6, Kash5, Smyd4, Amacr, Nos1, Nop53, Mzt2, 2310061I04Rik, Psmb6, Snapc1, Them4, Npas4, Ncmap, Cd47, Preb, Nbeal2, Polr2b, Eif5a, Nadk, Hspb7, Hnrnpa1, Ccdc12, Ptgr1,
Rhoa, Cwc22, Sgo1, Sema4d, Mars2, Cks1b, Adora2b, Cenpm, Smco2, Ing2, Ly86, Tmed9, Ube2v2, Cst6, Cnn2, Safb2, Ripor1, Mkrn2, Ccm2, Foxr1, Gys2, Ncoa6, Taf1d, Klhdc3, Tars1,
Mis18a, S1pr4, Acad10, Gfpt1, Defb52, Dynlt2b, Abcd4, Tktl2, Bcat1, Trir, Mxd3, Psma3, Dctn5, Slc68a1, Adam30, Zfp251, Farsb, Wdr19, Jmjd6, Aifm2, Bkgd, Spint2, Opn3, Psmc3ip
